KLF2 (KLF transcription factor 2)
Homo sapiens, ChEA3 tissue library, circulatory

Content: genes co-expressed with the factor in samples of this tissue

Co-expressed genes (300):
KDM6B, C3orf86P, HS3ST1, NFATC1, LRMDA, SMDT1, CES4A, RPL13AP20, GNGT2, RGCC, RPL21P112, CWC25, CARD14, RPL21P7, FAM117A, TEN1-CDK3, LRRC56, AP000797.1, IER2, UBBP1, AHDC1, NDUFA3, CCDC159, LTC4S, RPL21P116,
RPL21P2, DPM3, RPL30P14, RPL15P20, DGAT1, C19orf44, RP11-383G10.3, ZNRF1, EIF4A1P3, REX1BD, TAF3, SCTR, AC090602.2, MYLIP, KMT5C, FTH1P10, HSPE1P9, EIF4EBP3, RP11-193E15.4, AC009413.2, RPL10P3, RP11-9D8.1, AC007383.6, RP11-690D19.1, RPL18AP8,
RPL19P21, NINJ1, CDKN1B, ELOBP2, RP3-391O22.3, SLA2, RPL34P26, SPACA6, AC007881.4, SELENOK, RP11-112N23.1, RPL31P49, FOSB, RP11-389O22.4, RPS7P10, RP11-179H18.5, CXCL16, RPL23AP77, RP11-126M14.1, IER5, RTL5, DTX2, RPL18P13, ZFP36, NICOL1,
RP1-181J22.1, RP11-691N7.6, MGC2752, RNASE10, AUTS2, CTD-2014B16.2, SLC25A5P6, MTND3P25, ARID3B, RPL13P2, RP11-195C7.2, NCF1C, CTD-2061E19.1, RPL7P12, RP11-208P4.1, RPL6P27, COX7A2P2, EXOSC1, RP11-218F4.2, RPL10P14, RPL3P4, PTMAP3, COMMD6, THAP2, EIF4A1P13,
TPSB2, RP11-492M23.2, AL691477.1, ZRSR2, COL9A3, RP11-69L16.5, ICOS, DOC2A, CST7, FLT3LG, RP11-644F5.15, CTB-1048E9.7, RP4-570O12.2, CTC-425K20.1, UBBP4, AC025750.7, RPS11P7, PABPC3, AC079922.2, AC073610.5, RPL10P5, RPL34P31, AP000687.1, WIPF3, FTH1P3,
RP11-221H10.2, IL1RN, RP11-157G21.2, AC079767.3, RPL21P43, AC010677.5, RP11-344H11.5, RPL23AP95, EEF1DP6, ARID5A, SEMA4A, CTD-2090I13.3, RP11-445N18.3, RP11-401E9.3, RP11-345J4.6, RP11-566K19.12, RP11-283C24.2, FTH1P23, P2RY10, RPL35P1, RPL13AP7, SH2D2A, GPAA1P2, DNAJC4, CCDC120,
FAM161B, NBPF17P, RPS15AP25, EGR1, RPL34P1, LY6G5C, TMPRSS7, RP5-1056L3.3, RPSAP10, CTD-2287O16.1, RPSAP12, HCST, GPR183, RP11-486A14.1, GZMH, RPL17P41, EREG, CD247, RPL21P129, RP11-434J24.2, AC005262.4, RPS8P3, HLA-J, CREM, COX5B,
SLC26A11, RPL26P34, AC002075.4, RPS27P23, RNASEH2C, MED19, MTCO1P40, HLA-DRA, PA2G4P4, NICN1, NSUN5P2, TMPRSS3, BRD4, CTD-2027G2.1, RP11-75L1.2, NPM1P18, SPCS2, RP11-175B9.3, RP3-423B22.5, PIWIL1, GADD45G, TRBC2, RP11-325O24.5, CD2, AP001052.1,
RP11-360D2.2, RPS7P7, PCDH11X, CD52, RPS18P13, TMSB4XP4, RP11-543P15.1, KCNN3, FTH1P4, RP11-553E24.1, AC009517.2, RPL23AP27, DUSP4, DBIP1, RP1-232L24.1, ARHGAP9, RPS27P14, EIF1B, RP1-95L4.3, FTH1P11, AL645728.1, RPL7AP73, RP11-332E4.1, RPS5P2, RP11-10G12.2,
ANKRD39, RP11-331G2.6, CTD-2593A12.4, AC145141.1, BTG1, H3P44, H3-5, RP11-166B14.1, RPL11P5, MRPL57, RFX1, AC013404.1, ELOBP1, AC019129.1, BATF, AC092933.4, RP11-20O24.1, MRPL34, RP11-435P24.2, RP11-351E7.2, RPL21P66, RPL21P13, TOB1, RP11-346C16.4, CCL5,
RPL21P126, RP1-140J1.4, OR4A14P, RP11-79E3.1, RP11-67P15.1, TNRC6C, FAUP1, MED15P9, GZMB, CTD-2186M15.1, AKNA, RPL7P60, NOXA1, RP11-254A17.1, FGF22, RP11-1042B17.2, AC012671.2, DTHD1, ELOCP2, CD96, RP11-416L21.1, STX11, AC093106.6, RP11-415I12.1, RPL10AP5,
EIF4A1P6, AL354828.2, IFNG, RPL23AP78, ALOX5AP, CTB-63M22.1, RPS17P2, RP11-544A12.5, GIMAP7, RBM48, RP11-25I15.1, ABHD14A, GZMK, RPL23AP91, UQCR11, RP11-1079K10.1, STAT4, RP11-402P6.3, RP11-402P6.4, RPL36AP55, WFDC8, RP11-165H4.2, RPL23AP73, ZEB2P1, RPL32P28
